# AMITRIPTYLINE HYDROCHLORIDE

Organism: Homo sapiens
Source: Harmonizome dataset DGIdb Drug Targets 2026
Set type: drug
Association: protein-drug associations by data aggregation and curation
Measurement: association by data aggregation

Genes (26):
- AOC1 (amine oxidase copper containing 1)
- GNAS (GNAS complex locus)
- ADA (adenosine deaminase)
- PLA2G1B (phospholipase A2 group IB)
- IFNG (interferon gamma)
- PRL (prolactin)
- LPAR1 (lysophosphatidic acid receptor 1)
- SLC6A4 (solute carrier family 6 member 4)
- SLC6A2 (solute carrier family 6 member 2)
- BDNF (brain derived neurotrophic factor)
- HTR6 (5-hydroxytryptamine receptor 6)
- KCNH2 (potassium voltage-gated channel subfamily H member 2)
- ALDH1A1 (aldehyde dehydrogenase 1 family member A1)
- CHRM5 (cholinergic receptor muscarinic 5)
- CHRM4 (cholinergic receptor muscarinic 4)
- ADRA1A (adrenoceptor alpha 1A)
- CHRM2 (cholinergic receptor muscarinic 2)
- CHRM3 (cholinergic receptor muscarinic 3)
- DRD1 (dopamine receptor D1)
- CHRM1 (cholinergic receptor muscarinic 1)
- HRH1 (histamine receptor H1)
- CYP2D6 (cytochrome P450 family 2 subfamily D member 6 (gene/pseudogene))
- HTR2A (5-hydroxytryptamine receptor 2A)
- CYP2C9 (cytochrome P450 family 2 subfamily C member 9)
- CYP1A2 (cytochrome P450 family 1 subfamily A member 2)
- CYP3A4 (cytochrome P450 family 3 subfamily A member 4)

Link: https://dgidb.org/results?searchType=drug&searchTerms=AMITRIPTYLINE HYDROCHLORIDE
